Organism: Homo sapiens
Source: Enrichr library Rummagene signatures
Set type: gene sets mined from supplementary tables of open-access papers
Resource: https://rummagene.com/

Labelled down (1330):
AAGAB, ABCC1, ABCE1, ABCF2, ABCF2-H2BK1, ABI2, ABL1, ABLIM1, ACADM, ACADVL, ACAT2, ACLY, ACO2, ACOT7, ACSL3, ADAM15, ADCY3, ADGRA3, ADGRG6, ADI1, ADSL, AFG3L2, AGPS, AHCY, AHR,
AHSA1, AIF1L, AIFM1, AK4, AK4P3, AKAP1, AKAP12, AKAP8L, ALDH18A1, ALDH1A3, ALDH1B1, ALDOA, ALYREF, AMD1, AMH, AMZ2, ANAPC1, ANGEL2, ANKRD40, ANLN, ANO1, ANP32B, ANP32E, ANXA1, AP1S3,
AP2B1, AP2M1, AP2S1, AP3S1, APEX1, API5, APRT, ARF3, ARF5, ARFIP2, ARHGAP11A, ARHGAP12, ARHGAP26, ARHGAP35, ARHGDIA, ARHGEF10, ARHGEF19, ARL4A, ARL5A, ARMC10, ARMC6, ARPC1A, ARPC1B, ARPC4, ARRB2,
ASF1B, ASNSD1, ATAD3A, ATAD3B, ATAD3C, ATG12, ATIC, ATL3, ATN1, ATP13A3, ATP1A1, ATP2A2, ATP5F1A, ATP5F1C, ATP5F1D, ATP5MC1, ATP5PB, ATP6V1C1, AURKAIP1, AVL9, BAG2, BAG3, BAG6, BANF1, BAZ1B,
BCAT2, BCCIP, BCL2L12, BECN1, BEX3, BIRC5, BLTP2, BLTP3A, BMS1, BNIP2, BOD1, BOD1L2, BOP1, BPTF, BRD2, BRI3BP, BRIP1, BRIX1, BTBD2, BUB1, BUB1B, BUB3, BZW2, C1QBP, CA2,
CACUL1, CACYBP, CAD, CALD1, CALM3, CAMK2D, CAND1, CANX, CAPN1, CAV1, CAV2, CBLC, CBX2, CBX5, CBX6, CCAR1, CCAR2, CCDC124, CCDC137, CCDC47, CCDC57, CCDC6, CCNA2, CCNC, CCNG1,
CCNT1, CCT2, CCT5, CCT6A, CCT7, CCT8, CD2AP, CDC37, CDC6, CDCA4, CDCA5, CDCA7, CDCA7L, CDK1, CDK6, CDKN2A, CDR2L, CDT1, CEBPZ, CENPF, CEP20, CERK, CFD, CFL1, CHAMP1,
CHCHD10, CHCHD2, CHCHD2P9, CHERP, CHMP2B, CHORDC1, CHTF8, CIAPIN1, CILK1, CKAP2, CKAP5, CKB, CKMT1A, CKMT1B, CKS1B, CKS2, CLDN7, CLDND1, CLNS1A, CLOCK, CLPTM1, CLU, CLUH, CMBL, CNBP,
CNIH1, CNOT7, CNOT8, CNOT9, COASY, COPS2, COPS3, COPS7A, COPZ1, COQ8A, COQ9, COX11, COX15, COX4I1, COX5A, COX7C, CPNE3, CPNE7, CPS1, CPSF6, CPSF7, CRABP2, CRIP1, CRKL, CRYZ,
CS, CSDE1, CTBP1, CTCF, CTNNA1, CTNNAL1, CTNNB1, CTR9, CTSC, CTXN1, CUEDC2, CUL4A, CYB5B, CYBA, CYCS, CYFIP1, CYP51A1, DARS1, DAZAP1, DAZAP2, DBN1, DBNDD1, DBP, DCAF12, DCLRE1A,
DCP1A, DCTD, DCTN1, DCTPP1, DDB1, DDB2, DDHD1, DDI2, DDN, DDT, DDTL, DDX18, DDX42, DDX54, DDX56, DDX6, DEK, DENR, DEPDC1, DERPC, DGKD, DHCR24, DHCR7, DHFR, DHFR2,
DHRS7, DHX37, DHX40, DIAPH1, DIMT1, DIRAS1, DIS3L, DKC1, DLAT, DLD, DLST, DMKN, DMTN, DNAAF5, DNAJC11, DNMT1, DNTTIP2, DPP7, DPY19L1, DPYSL2, DSC2, DSCC1, DSG2, DSP, DTL,
DTYMK, DUS1L, DUT, DVL1, DVL1P1, DYNLL2, E2F1, E2F4, EBNA1BP2, EBP, ECI1, ECT2, EEF1A1, EEF1A1P5, EEF1A2, EEF1B2, EEF1G, EFR3A, EGR1, EI24, EIF1AX, EIF1AY, EIF2AK2, EIF2S1, EIF2S2,
EIF3A, EIF3B, EIF3D, EIF3E, EIF3G, EIF3H, EIF3I, EIF3M, EIF4A1, EIF4A2, EIF4A3, EIF4B, EIF4H, EIF5A, EIF5AL1, EIF5B, EIF6, ELAC2, ELAVL1, ELF1, ELFN2, ELK1, ELOA, ELP3, EMC10,
EMC8, ENAH, ENC1, ENO1, ENOPH1, ENTR1, ENTREP3, EP400, EPHX1, EPOP, EPRS1, ERBB2, EREG, ERF, ERGIC1, ERI1, ERRFI1, ESD, ESPN, ESRP1, ESRP2, ESRRA, ESYT1, ETF1, ETFA,
ETV1, ETV4, ETV5, EVPL, EXO1, EXOSC10, FABP5, FABP5P3, FAM120A, FAM162A, FAM171A2, FAM3C, FANCI, FARSA, FARSB, FASN, FASTKD1, FASTKD4, FAU, FBL, FBXL16, FBXL19, FBXO41, FBXO45, FDPS,
FDXR, FEM1A, FERMT1, FGFR4, FKBP4, FKBP5, FKBP8, FLOT2, FMC1, FMC1-LUC7L2, FOSL1, FOXK1, FOXM1, FRMD5, FSCN1, FTSJ3, FUS, FXR1, GAA, GADD45GIP1, GAL, GALNT1, GAMT, GANAB, GATAD2A,
GATD3, GCLC, GCN1, GCSH, GDE1, GDI2, GEMIN4, GEMIN5, GGA2, GJC1, GLOD4, GLRX5, GLUD1, GLUD2, GLUL, GMFB, GMPR2, GNA13, GNAI1, GNAS, GNB1, GNG12, GNL2, GNL3, GNPDA1,
GNPNAT1, GOLM1, GPBP1L1, GPI, GPRIN1, GPX1, GPX4, GPX8, GRB2, GRPEL1, GRPEL2, GSE1, GSTO2, GTF2F1, GTF2H2, GTF2H2C, GTF2H2C_2, GTF2H3, GTF3A, GTF3C1, GTF3C2, GTF3C4, GTPBP4, GUF1, GUK1,
H1-0, H1-10, H2AX, H2AZ1, HACD3, HDAC2, HDLBP, HECTD1, HERC2, HERC3, HEXIM1, HGS, HIGD1A, HMGCR, HMGN1, HMGXB4, HNRNPA0, HNRNPA2B1, HNRNPA3, HNRNPC, HNRNPCL1, HNRNPCL2, HNRNPCL4, HNRNPD, HNRNPF,
HNRNPH3, HNRNPM, HNRNPR, HNRNPU, HPRT1, HS6ST2, HSBP1, HSD17B10, HSP90AA1, HSP90AA4P, HSPA4, HSPA4L, HSPA9, HSPB1, HSPBP1, HSPE1, HSPH1, HUWE1, IARS1, IARS2, IBTK, ICMT, ID3, IDH1, IFRD2,
ILF2, IMMT, IMP4, IMPA1, IMPDH1, IMPDH2, INO80, INO80E, INTS1, INTS13, INTS14, IP6K2, IPO4, IPO5, IPO7, IRAK1, IREB2, ISOC1, ISYNA1, ITPA, ITPRID2, IVNS1ABP, JADE1, JAG2, JMJD8,
JMY, JPT1, KARS1, KAT7, KCNH3, KCNQ2, KDM1A, KEAP1, KHDRBS1, KIF11, KIF18A, KIF1C, KIF3B, KIF5B, KITLG, KLF16, KLHDC3, KLHL23, KPNA2, KPNA3, KRT19, KRTCAP3, KXD1, LAD1, LANCL1,
LAPTM4B, LARP1, LBR, LCOR, LDHA, LDHB, LDLR, LEO1, LETM1, LIG1, LIMK1, LMNB1, LMNB2, LONP1, LPAR3, LPGAT1, LRRC45, LRRC58, LRRC59, LSM14A, LTA4H, LTBP3, LUC7L3, LYAR, LYPLA1,
LZTS2, MAD2L1, MAF1, MAFG, MAGEB1, MAGEB2, MAGEB4, MAGI1, MAK16, MAML1, MAP2K3, MAP4, MAPKAPK3, MAPT, MARCKSL1, MARVELD2, MAT2B, MAZ, MBNL1, MCC, MCL1, MCM10, MCM3, MCM3AP, MCM6,
MCM7, MCMBP, MDH1, MDH2, MDK, MED1, MED13, MED4, MEN1, METAP1, METAP2, METTL16, METTL2A, METTL2B, METTL5, MEX3D, MFHAS1, MFN2, MGST1, MID1, MID1IP1, MIDN, MIF, MISP, MMS19,
MOSPD1, MPST, MRFAP1, MRFAP1L1, MROH6, MRPL11, MRPL12, MRPL18, MRPL23, MRPL24, MRPL3, MRPL34, MRPL35, MRPL37, MRPL38, MRPL42, MRPL45, MRPL51, MRPS12, MRPS18B, MRPS2, MRPS23, MRPS24, MRPS26, MRPS27,
MRPS34, MRPS35, MRPS7, MRTO4, MSH2, MSI2, MSL1, MSMO1, MT1X, MT2A, MTA1, MTA2, MTAP, MTCH2, MTDH, MTFR1, MTG2, MTHFD1, MTHFD1L, MTHFD2, MTMR4, MTPN, MTREX, MVD, MYBL2,
MYL6B, MYO19, MYO6, NAA50, NACA, NACC1, NAF1, NAP1L1, NARS1, NASP, NAT10, NBEAL1, NCAPD3, NCAPG, NCAPH, NCKAP1, NCLN, NCS1, NDUFA10, NDUFAB1, NDUFB9, NDUFS3, NDUFS5, NDUFS8, NEIL2,
NELFA, NELFB, NFE2L2, NFIC, NFKBIB, NGDN, NIP7, NIPSNAP1, NIPSNAP2, NME1, NME1-NME2, NME2, NME2P1, NME4, NOB1, NOC2L, NOL11, NOL7, NOLC1, NOP14, NOP16, NOP2, NOP56, NPEPPS, NPLOC4,
NPW, NR2F6, NSF, NSMAF, NSUN5, NSUN5P2, NT5C, NT5C3B, NUCKS1, NUDC, NUDCD1, NUDT15, NUDT19, NUDT4, NUDT5, NUFIP2, NUP133, NUP153, NUP155, NUP160, NUP188, NUP205, NUP210, NUP37, NUP50,
NUP58, NUP85, NUP88, NUS1, OAT, OAZ1, OAZ2, ORC1, OSBPL8, OXA1L, OXCT1, PA2G4, PABIR2, PACS1, PACSIN3, PAFAH1B2, PAIP1, PAIP2, PAK2, PAK4, PALM, PAPOLA, PAPSS2, PARK7, PARP4,
PATZ1, PBRM1, PBX2, PCBD1, PCGF3, PCNP, PCNX1, PCSK9, PDCD2, PDS5A, PDZD8, PELP1, PERP, PES1, PFKM, PFKP, PGAM1, PGAM4, PGAM5, PHB1, PHC2, PHC3, PHF13, PHF3, PHF5A,
PHF6, PHGDH, PHLDA1, PHLDB2, PIDD1, PIK3CB, PIK3R2, PKMYT1, PKP3, PLCB3, PLD6, PLIN3, PLP2, PLPBP, PLPP2, PMPCA, PNPLA6, PNPO, POLD2, POLDIP2, POLE2, POLE3, POLR1B, POLR1E, POLR2B,
POLR2E, POLRMT, POM121, POM121B, POM121C, PPA1, PPA2, PPAT, PPIA, PPID, PPIF, PPM1D, PPP1R14B, PPP1R8, PPP1R9B, PPP2CA, PPP2R1A, PPP2R2A, PPP4R1, PPP4R3A, PPRC1, PRC1, PRDX1, PRDX4, PRDX5,
PRDX6, PRELID1, PRKACB, PRKAR1A, PRP4K, PRPF19, PRPF4, PRPF40A, PRR13, PRR14L, PRRC2A, PSD3, PSIP1, PSMA7, PSMB1, PSMB2, PSMB4, PSMC5, PSMD12, PSMD14, PSMD2, PSMD3, PSME3, PSMF1, PSPH,
PTCD3, PTGES3, PTK7, PTMA, PTMS, PTOV1, PTP4A1, PTPMT1, PTPN11, PTPRF, PTPRK, PUF60, PUM1, PUS1, PWP2, PYCR1, PYCR2, PYGL, QSER1, RAB10, RAB11A, RAB25, RAB31, RAB4A, RABL6,
RAC1, RACK1, RAD21, RAD23B, RAN, RANBP1, RAP1GAP2, RARG, RAVER1, RBBP8, RBFOX2, RBM12, RBM14, RBM14-RBM4, RBM15, RBM17, RBM27, RBM33, RBMX, RCBTB1, RCC1, RCC2, RCHY1, RCN1, RCN2,
RDH11, RDX, RECQL4, REEP5, REPIN1, RERE, RETSAT, RFC1, RFC5, RFWD3, RFX7, RHOA, RHOBTB3, RIF1, RIOX2, RLIM, RMI1, RMND5A, RNF145, RNF169, RNPEP, RNPS1, RPA1, RPA2, RPIA,
RPL10A, RPL12, RPL13, RPL13A, RPL14, RPL15, RPL18A, RPL22L1, RPL23, RPL23A, RPL24, RPL26, RPL26L1, RPL27, RPL28, RPL29, RPL3, RPL31, RPL35A, RPL36, RPL37A, RPL37AP8, RPL5, RPL6, RPL7,
RPL7A, RPL8, RPL9, RPLP0, RPLP0P6, RPLP1, RPS11, RPS14, RPS15, RPS19, RPS19BP1, RPS2, RPS20, RPS24, RPS25, RPS28, RPS3, RPS9, RPSA, RPSA2, RPTOR, RRM1, RRM2, RRN3, RRN3P2,
RRP15, RRP1B, RRP7A, RRP7BP, RSAD1, RSL1D1, RTF1, RUVBL1, RUVBL2, S100A4, SACK1H, SAFB, SAPCD2, SARAF, SART3, SAT1, SBNO1, SCD, SCNN1A, SDC1, SDCBP, SDHB, SDHD, SEL1L3, SELENOI,
SEMA3C, SEMA6B, SEPHS2, SERBP1, SESN1, SESTD1, SETD1A, SF1, SF3A1, SF3A2, SF3B2, SF3B3, SF3B4, SFXN1, SGTA, SH2B1, SH2D4A, SIPA1, SIVA1, SKP2, SLBP, SLC16A1, SLC16A14, SLC19A1, SLC1A5,
SLC25A1, SLC25A10, SLC25A19, SLC25A3, SLC25A39, SLC30A1, SLC35F2, SLC38A1, SLC38A2, SLC39A14, SLC39A6, SLC39A9, SLC4A2, SLC71A2, SLC7A11, SLC7A2, SLIRP, SLK, SLU7, SMAD5, SMARCA4, SMARCA5, SMARCC1, SMARCD1, SMARCE1,
SMIM15, SMNDC1, SMPD4, SMPDL3B, SMS, SMURF2, SNRNP200, SNRNP40, SNRNP48, SNRPB, SNRPD1, SNRPD2, SNU13, SNX17, SNX5, SNX9, SOCS6, SOD1, SORD, SORL1, SOX4, SP3, SPATA13, SPINT1, SPR,
SRI, SRM, SRP68, SRP72, SRPK1, SRRT, SRSF1, SRSF3, SSRP1, SSX2IP, ST13, ST13P4, ST13P5, STAG2, STARD4, STARD7, STEAP3, STK24, STK25, STMN1, STMN3, STOML2, STRAP, STX16, STXBP4,
SUB1, SUMF1, SUMO2, SUPT16H, SUV39H1, SYBU, SYMPK, SYNCRIP, SYNGR2, SYTL3, TACO1, TADA3, TAF15, TAOK1, TARS1, TBC1D30, TBC1D4, TBL1X, TBL1XR1, TBL1Y, TCERG1, TCF25, TCF3, TCOF1, TCP1,
TCTN3, TFAM, TFDP1, TFDP3, TFRC, TGFBR2, THAP4, THRAP3, TIMCC, TIMM17A, TIMM50, TIPARP, TK1, TKFC, TKT, TLCD3A, TLE5, TMBIM6, TMED2, TMED8, TMEM106C, TMEM181, TMEM183A, TMEM183BP, TMEM64,
TMEM70, TMOD3, TMPO, TMSB10, TNFRSF21, TNKS2, TNNT1, TNPO1, TOB1, TOM1L1, TOMM22, TOMM34, TOMM40, TONSL, TOP2A, TOP2B, TP53, TPD52, TPM2, TPM3, TPR, TPT1, TPT1P8, TRA2B, TRAF4,
TRAP1, TRIAP1, TRIB1, TRIM13, TRIM25, TRIM28, TRIM33, TRIM65, TRIOBP, TRMT1, TRMT112, TRMT5, TSEN34, TSN, TSPAN3, TSPO, TUBB, TUBB4B, TWF1, TWF2, TXN, TXNRD1, TYMS, TYW3, U2AF2,
U2SURP, UBAP2L, UBE2I, UBE2M, UBE2O, UBE2S, UBE2V2, UBE2Z, UBL7, UBP1, UBQLN1, UBR5, UBTF, UBXN7, UHMK1, UNC119B, UNC45A, UNG, UPF1, UQCR11, UQCRH, UQCRHL, USP13, USP36, USP37,
USP46, UTP18, UTP20, UTP4, VAPA, VARS1, VASP, VDAC3, VEGFA, VPS4A, VTI1A, WAC, WAPL, WBP2, WDR12, WDR36, WDR43, WDR45B, WDR6, WDR74, WDR77, WDTC1, WLS, WRAP73, WRNIP1,
WSB2, XPNPEP3, XPO1, XPO6, XPOT, XRCC5, XRCC6, XTBD1, YBX3, YDJC, YRDC, YTHDF2, YWHAH, YWHAQ, YY1, ZBED3, ZBTB2, ZFAND1, ZFP91, ZFR, ZMYM3, ZNF146, ZNF207, ZNF24, ZNF367,
ZNF507, ZNF598, ZNF618, ZNF639, ZNF787

Set: PMC4203885-13059 2014 469 MOESM8 ESM.xlsx-Down-regulated Genes-GeneName
Study: PMC4203885
